Organism: Gallus gallus
Source: Gene Ontology annotations
Aspect: biological process
Evidence codes: IBA biological aspect of ancestor; IEA electronic annotation; ISS sequence or structural similarity

Genes annotated directly (5):
- HSF1 (heat shock transcription factor 1): involved in, IEA; ISS
- A0A8V0XAB0: involved in, IEA
- SUMO1 (small ubiquitin-like modifier 1): involved in, ISS
- MT3 (metallothionein 3): involved in, IBA
- MT4 (metallothionein 4): involved in, IBA

Further genes annotated to more specific terms (3):
ABCB6, SLC11A1, SLC39A8

GO term: cellular response to cadmium ion
Any process that results in a change in state or activity of a cell (in terms of movement, secretion, enzyme production, gene expression, etc.) as a result of a cadmium (Cd) ion stimulus.
Identifier: GO:0071276
Synonyms: cellular response to cadmium
Parent terms: is a response to cadmium ion; is a cellular response to metal ion
Child terms with annotated genes: cellular detoxification of cadmium ion (3)
